Organism: Homo sapiens
Source: Human Reference Atlas ASCT+B tables
Organ: allen brain
References: Siletti, Kimberly et al. 2022. "Transcriptomic diversity of cell types across the adult human brain." bioRxiv. https://doi.org/10.1101/2022.10.12.511898; https://doi.org/10.1101/2022.10.12.511898

Gene markers (3):
APOD, OLIG1, RP1-45C12.1

Cell type: OPC_33, allen brain
Located in: brain
